premaxilla hypoplasia
Mus musculus, Mouse Genome Informatics, Mammalian Phenotype annotations of single-gene genotypes

decrease in the number of normal cells in normal arrangement in the premaxilla, typically resulting in decreased size

Identifier: MP:0004871
Synonyms: hypoplastic premaxilla
Parent terms: is a small premaxilla; is a facial bone hypoplasia

Genes whose perturbation gives this phenotype (10):
- Alx1 (ALX homeobox 1): Alx1<em1Jian>/Alx1<em1Jian> PMID:35127681
- Col2a1 (collagen, type II, alpha 1): Col2a1<tm1.1Ksec>/Col2a1<tm1.1Ksec> PMID:20730911
- Gas1 (growth arrest specific 1): Gas1<tm1Fan>/Gas1<tm1Fan> PMID:17525797
- Memo1 (mediator of cell motility 1): Memo1<m1Will>/Memo1<m1Will> PMID:26746790
- Dlg1 (discs large MAGUK scaffold protein 1): Dlg1<Gt(gt1.8geo)1Ber>/Dlg1<Gt(gt1.8geo)1Ber> PMID:11238884
- Satb2 (special AT-rich sequence binding protein 2): Satb2<tm1(cre)Vit>/Satb2<tm1(cre)Vit> PMID:16960803; Satb2<tm1(cre)Vit>/Satb2<+> PMID:16960803
- Zic3 (zinc finger protein of the cerebellum 3): Zic3<tm1Jwb>/Zic3<tm1Jwb> PMID:17127413; Zic3<tm1Jwb>/Y PMID:17127413
- Crkl (Crk like proto-oncogene, adaptor protein): Crkl<snoopy>/Crkl<snoopy> PMID:25565927
- Ift140 (intraflagellar transport 140): Ift140<cauli>/Ift140<cauli> PMID:24009529
- Tcof1 (treacle ribosome biogenesis factor 1): Tcof1<tm1Mjd>/Tcof1<+> PMID:16938878
